# cortical actin cytoskeleton organization (GO:0030866)

Organism: Drosophila melanogaster
Source: FlyEnrichr library GO Biological Process 2018
Set type: genes annotated to a Gene Ontology biological process

Genes (31):
- Abi (Abelson interacting protein)
- Apc2 (Adenomatous polyposis coli 2)
- Arpc2 (Actin-related protein 2/3 complex, subunit 2)
- Arpc4 (Actin-related protein 2/3 complex, subunit 4)
- btsz (bitesize)
- Cdc42 (Cell division cycle 42)
- crb (crumbs)
- cv-c (crossveinless c)
- Cyfip (Cytoplasmic FMR1 interacting protein)
- dia (diaphanous)
- Galphai (G protein alpha subunit i)
- Galphao (G protein alpha subunit o)
- Hem (HEM-protein)
- l(2)gl (lethal (2) giant larvae)
- loco (locomotion defects)
- Moe (Moesin)
- moody (moody)
- mtm (myotubularin)
- Pi3K68D (Phosphatidylinositol 3-kinase 68D)
- Rab11 (Rab11)
- Rab21 (Rab21)
- Rac1 (Rac1)
- Rho1 (Rho1)
- Rok (Rho kinase)
- Sbf (SET domain binding factor)
- SCAR (SCAR)
- shi (shibire)
- sktl (skittles)
- Slik (Sterile20-like kinase)
- Vrp1 (Verprolin 1)
- WASp (WASp)
